# Elevated expression in Distal convoluted tubule cells (cell type) (part 1 of 2)

Organism: Homo sapiens
Source: Human Protein Atlas

Genes (768):
- CLSTN3: (cell type enhanced, 20.3 nCPM)
- MED20: (cell type enhanced, 8.3 nCPM)
- NAALADL2: (cell type enhanced, 1264.6 nCPM)
- KLKB1: (cell type enhanced, 18.8 nCPM)
- ACTN4: (cell type enhanced, 248.8 nCPM)
- DCAF15 (DDB1 and CUL4 associated factor 15): (cell type enhanced, 8.0 nCPM)
- LAT: (cell type enhanced, 6.8 nCPM)
- TOP3A: (cell type enhanced, 24.1 nCPM)
- PTPRK: (cell type enhanced, 314.4 nCPM)
- CACFD1: (cell type enhanced, 7.5 nCPM)
- IL17RC: (cell type enhanced, 11.4 nCPM)
- POGLUT3: (cell type enhanced, 51.9 nCPM)
- VAV3: (cell type enhanced, 813.3 nCPM)
- CNKSR3: (cell type enhanced, 264.7 nCPM)
- ZNF546: (cell type enhanced, 15.9 nCPM)
- ABTB2: (cell type enhanced, 375.8 nCPM)
- PHRF1 (PHD and ring finger domains 1): (cell type enhanced, 24.9 nCPM)
- CYS1 (cystin 1): (cell type enhanced, 273.5 nCPM)
- ERBB4: (cell type enhanced, 6347.8 nCPM)
- CASR (calcium sensing receptor): (group enriched, 579.9 nCPM)
- PSEN2: (cell type enhanced, 6.5 nCPM)
- IGSF3: (cell type enhanced, 118.5 nCPM)
- PITPNM2: (cell type enhanced, 203.8 nCPM)
- MUC6: (cell type enhanced, 7.1 nCPM)
- PTPN20: (cell type enhanced, 61.9 nCPM)
- CCR6: (cell type enhanced, 2.2 nCPM)
- SLC9C1: (cell type enhanced, 44.1 nCPM)
- SIM1: (cell type enhanced, 372.1 nCPM)
- METTL9: (cell type enhanced, 51.5 nCPM)
- CCDC125: (cell type enhanced, 66.8 nCPM)
- GPAT3: (cell type enhanced, 398.2 nCPM)
- GGT1: (cell type enhanced, 11.5 nCPM)
- DECR2: (cell type enhanced, 4.0 nCPM)
- GRAMD1B: (cell type enhanced, 604.7 nCPM)
- IFRD1: (cell type enhanced, 65.3 nCPM)
- LNX1: (cell type enhanced, 252.4 nCPM)
- EIF4E3: (cell type enhanced, 30.4 nCPM)
- PRKCQ: (cell type enhanced, 118.8 nCPM)
- MFHAS1: (cell type enhanced, 508.9 nCPM)
- MUTYH: (cell type enhanced, 7.6 nCPM)
- ENSG00000267173: (cell type enhanced, 1.6 nCPM)
- MCM8: (cell type enhanced, 13.0 nCPM)
- SPNS1: (cell type enhanced, 16.5 nCPM)
- MARF1: (cell type enhanced, 51.8 nCPM)
- SCARF1: (cell type enhanced, 10.2 nCPM)
- ATP1A1: (cell type enhanced, 1212.2 nCPM)
- AL354822.1: (cell type enhanced, 5.9 nCPM)
- BMERB1: (cell type enhanced, 125.1 nCPM)
- DHFR (dihydrofolate reductase): (cell type enhanced, 446.4 nCPM)
- MRPS6: (cell type enhanced, 340.5 nCPM)
- C1RL: (cell type enhanced, 33.9 nCPM)
- SYNCRIP: (cell type enhanced, 51.4 nCPM)
- SLC22A15: (cell type enhanced, 159.3 nCPM)
- KCNC4: (cell type enhanced, 55.2 nCPM)
- TRIM27: (cell type enhanced, 32.6 nCPM)
- MDC1: (cell type enhanced, 15.7 nCPM)
- INPP5J: (cell type enhanced, 65.3 nCPM)
- C6orf47: (cell type enhanced, 3.1 nCPM)
- ENSG00000259066: (cell type enhanced, 3.7 nCPM)
- IRF6 (interferon regulatory factor 6): (cell type enhanced, 17.3 nCPM)
- TIMM22: (cell type enhanced, 7.7 nCPM)
- SLC12A3: (cell type enriched, 9100.1 nCPM)
- BACE2: (cell type enhanced, 693.6 nCPM)
- RHOA: (cell type enhanced, 66.0 nCPM)
- TOPORS: (cell type enhanced, 19.1 nCPM)
- CCDC13: (cell type enhanced, 6.6 nCPM)
- MARVELD2: (cell type enhanced, 44.4 nCPM)
- WDR27: (group enriched, 138.3 nCPM)
- PBX2: (cell type enhanced, 14.8 nCPM)
- APBB2: (cell type enhanced, 1637.7 nCPM)
- COL4A5: (cell type enhanced, 341.9 nCPM)
- SNX14: (cell type enhanced, 123.9 nCPM)
- ZNF844: (cell type enhanced, 35.3 nCPM)
- ZNF697: (cell type enhanced, 26.7 nCPM)
- TSC22D2: (cell type enhanced, 907.3 nCPM)
- BDP1: (cell type enhanced, 197.3 nCPM)
- RPS6KA6: (cell type enhanced, 116.8 nCPM)
- BCL2L14: (cell type enhanced, 33.3 nCPM)
- TRIM50: (group enriched, 106.4 nCPM)
- ENSG00000283809: (cell type enhanced, 2.7 nCPM)
- LRRD1: (cell type enhanced, 1.6 nCPM)
- SERTAD4: (cell type enhanced, 3.5 nCPM)
- COL4A6: (cell type enhanced, 112.9 nCPM)
- CDH16: (cell type enhanced, 169.5 nCPM)
- DEPDC1B: (cell type enhanced, 150.8 nCPM)
- VPS11: (cell type enhanced, 8.8 nCPM)
- HERC2: (cell type enhanced, 244.9 nCPM)
- STUM: (cell type enhanced, 45.0 nCPM)
- BICC1: (cell type enhanced, 1678.4 nCPM)
- MAD1L1: (cell type enhanced, 47.9 nCPM)
- CLCNKA: (cell type enhanced, 160.5 nCPM)
- SESN2: (cell type enhanced, 7.8 nCPM)
- TNFRSF19: (cell type enhanced, 155.5 nCPM)
- PPP2R3B: (cell type enhanced, 12.8 nCPM)
- SULT1A1: (cell type enhanced, 40.3 nCPM)
- KCNIP4 (potassium voltage-gated channel interacting protein 4): (cell type enhanced, 2683.7 nCPM)
- MTARC1: (cell type enhanced, 11.9 nCPM)
- THNSL1: (cell type enhanced, 5.6 nCPM)
- MED18: (cell type enhanced, 2.1 nCPM)
- SLC25A26: (cell type enhanced, 82.5 nCPM)
- PAOX: (group enriched, 3.1 nCPM)
- CDKL3: (cell type enhanced, 33.6 nCPM)
- RRN3: (cell type enhanced, 27.4 nCPM)
- SLC19A3: (cell type enhanced, 197.3 nCPM)
- RNF43: (cell type enhanced, 86.4 nCPM)
- ADAMTS9: (cell type enhanced, 373.3 nCPM)
- IL36R: (cell type enhanced, 39.8 nCPM)
- SKAP1: (cell type enhanced, 409.3 nCPM)
- ITPK1: (cell type enhanced, 50.5 nCPM)
- PYURF: (group enriched, 5.1 nCPM)
- SLC6A16: (cell type enhanced, 63.1 nCPM)
- QRICH1 (glutamine rich 1): (cell type enhanced, 73.5 nCPM)
- MAP2K6 (mitogen-activated protein kinase kinase 6): (cell type enhanced, 199.7 nCPM)
- TNFRSF14 (TNF receptor superfamily member 14): (cell type enhanced, 20.0 nCPM)
- ARHGEF5: (cell type enhanced, 8.9 nCPM)
- FZD4: (cell type enhanced, 78.1 nCPM)
- FARP1: (cell type enhanced, 674.1 nCPM)
- KLHL13: (cell type enhanced, 518.6 nCPM)
- TMEM116: (cell type enhanced, 131.7 nCPM)
- FAM20C: (cell type enhanced, 35.9 nCPM)
- ABTB3: (cell type enhanced, 311.9 nCPM)
- PTGER3: (cell type enhanced, 1008.5 nCPM)
- KCNJ16: (cell type enhanced, 1336.5 nCPM)
- NR3C2: (cell type enhanced, 1221.3 nCPM)
- TIGAR: (group enriched, 13.6 nCPM)
- PEX26: (cell type enhanced, 27.6 nCPM)
- PPP2R3A: (cell type enhanced, 753.9 nCPM)
- GLS2: (group enriched, 6.4 nCPM)
- WHR1: (cell type enhanced, 10.4 nCPM)
- VARS2: (cell type enhanced, 8.5 nCPM)
- LRP11: (cell type enhanced, 22.8 nCPM)
- COL4A4: (cell type enhanced, 414.9 nCPM)
- EMX1: (group enriched, 236.7 nCPM)
- ENSG00000285330: (cell type enhanced, 8.1 nCPM)
- GPC5: (cell type enhanced, 2588.9 nCPM)
- FXYD6-FXYD2: (group enriched, 25.7 nCPM)
- HOXD3: (cell type enhanced, 189.5 nCPM)
- IL1RAPL2: (cell type enhanced, 402.5 nCPM)
- MRPL45: (cell type enhanced, 33.1 nCPM)
- CEP63: (cell type enhanced, 49.0 nCPM)
- ENSG00000259371: (group enriched, 1.5 nCPM)
- CHTF8: (cell type enhanced, 24.0 nCPM)
- GOLGA8N: (cell type enhanced, 11.5 nCPM)
- NMNAT1: (cell type enhanced, 55.3 nCPM)
- AATF: (cell type enhanced, 82.4 nCPM)
- OCLN: (cell type enhanced, 134.9 nCPM)
- PILRB: (cell type enhanced, 71.1 nCPM)
- PANK4: (cell type enhanced, 5.4 nCPM)
- KRIT1: (group enriched, 119.6 nCPM)
- GCGR: (group enriched, 55.3 nCPM)
- DTX2: (cell type enhanced, 35.4 nCPM)
- CLASP1: (cell type enhanced, 937.4 nCPM)
- CTAGE1: (group enriched, 1.9 nCPM)
- NPIPA5: (cell type enhanced, 2.7 nCPM)
- BICDL1: (cell type enhanced, 400.3 nCPM)
- TMEM178A: (cell type enhanced, 48.5 nCPM)
- TPCN2: (cell type enhanced, 18.3 nCPM)
- ARNT2 (aryl hydrocarbon receptor nuclear translocator 2): (cell type enhanced, 271.9 nCPM)
- COX15: (cell type enhanced, 29.4 nCPM)
- RCAN1: (cell type enhanced, 40.3 nCPM)
- BCAR1: (cell type enhanced, 39.1 nCPM)
- HELT: (cell type enhanced, 1.2 nCPM)
- PCGF2: (cell type enhanced, 11.2 nCPM)
- POLR3E (RNA polymerase III subunit E): (cell type enhanced, 25.9 nCPM)
- PAPPA2: (cell type enhanced, 305.9 nCPM)
- PALM: (cell type enhanced, 65.0 nCPM)
- MOSMO: (cell type enhanced, 75.1 nCPM)
- AK3: (cell type enhanced, 411.6 nCPM)
- SLC2A4: (cell type enhanced, 1.2 nCPM)
- HIP1: (cell type enhanced, 532.2 nCPM)
- GAL3ST1 (galactose-3-O-sulfotransferase 1): (cell type enhanced, 19.8 nCPM)
- GTF2H2C: (cell type enhanced, 45.2 nCPM)
- TRIM2: (cell type enhanced, 413.6 nCPM)
- ZFTRAF1: (cell type enhanced, 34.2 nCPM)
- MYO3B: (cell type enhanced, 367.5 nCPM)
- ZNF71: (cell type enhanced, 6.0 nCPM)
- PPP1R3B: (cell type enhanced, 9.4 nCPM)
- GRIK5: (cell type enhanced, 44.5 nCPM)
- EPHA1: (cell type enhanced, 2.7 nCPM)
- LENG9: (cell type enhanced, 3.2 nCPM)
- CDK3: (cell type enhanced, 7.5 nCPM)
- EEFSEC: (cell type enhanced, 60.7 nCPM)
- CPEB2: (cell type enhanced, 369.5 nCPM)
- ENSG00000260272: (cell type enhanced, 3.5 nCPM)
- PABPN1: (cell type enhanced, 58.7 nCPM)
- DHRS4L2: (cell type enhanced, 15.5 nCPM)
- PKHD1: (cell type enhanced, 3139.1 nCPM)
- NPIPA8: (cell type enhanced, 1.5 nCPM)
- PPARGC1A: (cell type enhanced, 802.7 nCPM)
- BLNK: (cell type enhanced, 301.5 nCPM)
- GTF2H1: (cell type enhanced, 41.2 nCPM)
- RASSF7: (cell type enhanced, 35.8 nCPM)
- SOCS5 (suppressor of cytokine signaling 5): (group enriched, 50.2 nCPM)
- RBFOX2: (cell type enhanced, 319.8 nCPM)
- OSBPL3: (cell type enhanced, 602.4 nCPM)
- LRCH4 (leucine rich repeats and calponin homology domain containing 4): (cell type enhanced, 12.8 nCPM)
- HS6ST2: (cell type enhanced, 414.0 nCPM)
- CCDC180: (cell type enhanced, 21.7 nCPM)
- DNAAF9: (cell type enhanced, 653.4 nCPM)
- CHRNB1: (cell type enhanced, 2.3 nCPM)
- RPS6KA1: (cell type enhanced, 18.4 nCPM)
- PMS2: (cell type enhanced, 40.2 nCPM)
- DUSP16: (cell type enhanced, 53.6 nCPM)
- WASHC1 (WASH complex subunit 1): (cell type enhanced, 105.9 nCPM)
- LTB4R (leukotriene B4 receptor): (cell type enhanced, 3.9 nCPM)
- ZNF780B (zinc finger protein 780B): (cell type enhanced, 138.1 nCPM)
- LYPD8: (cell type enhanced, 2.9 nCPM)
- NINL (ninein like): (cell type enhanced, 222.4 nCPM)
- SLC3A1: (cell type enhanced, 201.4 nCPM)
- SH3BGR: (cell type enhanced, 15.1 nCPM)
- OTUD7A: (cell type enhanced, 83.4 nCPM)
- ZNF658: (cell type enhanced, 19.9 nCPM)
- ENAM: (cell type enhanced, 9.6 nCPM)
- GSTT2B: (cell type enhanced, 4.4 nCPM)
- PLEKHM1: (cell type enhanced, 28.1 nCPM)
- NOMO3: (cell type enhanced, 8.6 nCPM)
- TMEM52B (transmembrane protein 52B): (group enriched, 1014.5 nCPM)
- TAL2 (TAL bHLH transcription factor 2): (cell type enhanced, 1.2 nCPM)
- TRHDE: (cell type enhanced, 238.3 nCPM)
- MTR: (cell type enhanced, 454.8 nCPM)
- DDX51: (cell type enhanced, 8.8 nCPM)
- TNKS: (cell type enhanced, 256.8 nCPM)
- TFAP2B: (cell type enhanced, 78.7 nCPM)
- NAPEPLD: (cell type enhanced, 68.7 nCPM)
- ZNF229: (cell type enhanced, 14.1 nCPM)
- GLDC: (cell type enhanced, 143.2 nCPM)
- CLK2: (cell type enhanced, 18.3 nCPM)
- FREM2: (cell type enhanced, 214.1 nCPM)
- ENSG00000258691: (cell type enhanced, 4.7 nCPM)
- NIPA1: (cell type enhanced, 52.1 nCPM)
- SRRM4: (cell type enhanced, 156.4 nCPM)
- SDCCAG8: (cell type enhanced, 260.4 nCPM)
- ENSG00000285253: (cell type enhanced, 41.4 nCPM)
- MRPS12: (cell type enhanced, 10.6 nCPM)
- ZBTB4: (cell type enhanced, 50.7 nCPM)
- ZNF721: (cell type enhanced, 232.7 nCPM)
- PPM1B (protein phosphatase, Mg2+/Mn2+ dependent 1B): (cell type enhanced, 199.2 nCPM)
- POLA2: (cell type enhanced, 5.8 nCPM)
- NOS1AP: (cell type enhanced, 749.4 nCPM)
- RPP14: (cell type enhanced, 10.8 nCPM)
- KCTD1: (cell type enhanced, 559.6 nCPM)
- SYNJ2BP-COX16: (cell type enhanced, 4.4 nCPM)
- WDFY1: (cell type enhanced, 49.3 nCPM)
- TCAF1: (cell type enhanced, 51.5 nCPM)
- NIPA2: (cell type enhanced, 31.6 nCPM)
- DCDC2 (doublecortin domain containing 2): (cell type enhanced, 1047.2 nCPM)
- SSC4D: (cell type enhanced, 38.9 nCPM)
- CDR2 (cerebellar degeneration related protein 2): (cell type enhanced, 153.9 nCPM)
- ANKRD45: (cell type enhanced, 2.4 nCPM)
- NOX5: (cell type enhanced, 2.8 nCPM)
- NAIP: (cell type enhanced, 167.2 nCPM)
- AGAP4 (ArfGAP with GTPase domain, ankyrin repeat and PH domain 4): (cell type enhanced, 51.9 nCPM)
- SMTNL2: (cell type enhanced, 37.3 nCPM)
- SLC25A32: (cell type enhanced, 36.5 nCPM)
- PLGLB1: (cell type enhanced, 11.1 nCPM)
- SARS2: (cell type enhanced, 5.2 nCPM)
- NFKBIL1 (NFKB inhibitor like 1): (cell type enhanced, 9.4 nCPM)
- TCAIM: (cell type enhanced, 243.4 nCPM)
- LINC02210-CRHR1: (group enriched, 30.8 nCPM)
- NPIPB5: (group enriched, 71.0 nCPM)
- LRP6: (cell type enhanced, 237.5 nCPM)
- ACTR3C: (cell type enhanced, 212.7 nCPM)
- RNF229: (cell type enhanced, 6.6 nCPM)
- ADHFE1: (cell type enhanced, 50.5 nCPM)
- FRK: (cell type enhanced, 173.3 nCPM)
- ARL17A: (cell type enhanced, 52.0 nCPM)
- RFX1: (cell type enhanced, 27.0 nCPM)
- ZNF623: (cell type enhanced, 13.0 nCPM)
- CTIF (cap binding complex dependent translation initiation factor): (cell type enhanced, 97.2 nCPM)
- STK32A: (cell type enhanced, 100.9 nCPM)
- PTEN: (cell type enhanced, 220.3 nCPM)
- CBY3: (cell type enhanced, 1.2 nCPM)
- ZNF676: (cell type enhanced, 12.7 nCPM)
- DUS4L (dihydrouridine synthase 4 like): (cell type enhanced, 11.2 nCPM)
- ENSG00000251357: (cell type enhanced, 3.0 nCPM)
- AJAP1: (cell type enhanced, 41.6 nCPM)
- PFDN5: (cell type enhanced, 27.0 nCPM)
- HNRNPA1L2: (cell type enhanced, 2.6 nCPM)
- TBC1D9B: (cell type enhanced, 30.5 nCPM)
- MRM2: (cell type enhanced, 4.8 nCPM)
- COG5: (cell type enhanced, 234.8 nCPM)
- HDAC8: (cell type enhanced, 287.7 nCPM)
- ENSG00000258881: (cell type enhanced, 54.5 nCPM)
- KCNJ10 (potassium inwardly rectifying channel subfamily J member 10): (cell type enhanced, 44.2 nCPM)
- GALNT14: (cell type enhanced, 200.4 nCPM)
- ARHGAP6: (cell type enhanced, 2375.4 nCPM)
- POLN: (cell type enhanced, 15.9 nCPM)
- SALL3: (cell type enhanced, 128.4 nCPM)
- TMEM72: (cell type enhanced, 208.7 nCPM)
- ACOT11: (cell type enhanced, 269.4 nCPM)
- FHOD3: (cell type enhanced, 1045.1 nCPM)
- CLCN5: (cell type enhanced, 453.3 nCPM)
- AMOTL2 (angiomotin like 2): (cell type enhanced, 20.0 nCPM)
- TMEM51: (cell type enhanced, 186.6 nCPM)
- HSF1: (cell type enhanced, 41.8 nCPM)
- MIEF2 (mitochondrial elongation factor 2): (cell type enhanced, 6.8 nCPM)
- ENSG00000281039: (cell type enhanced, 55.8 nCPM)
- NDUFS1: (cell type enhanced, 139.3 nCPM)
- HNF1B: (group enriched, 178.2 nCPM)
- MAML1: (cell type enhanced, 38.1 nCPM)
- ZBTB22: (cell type enhanced, 2.3 nCPM)
- RBSN: (cell type enhanced, 29.4 nCPM)
- PLA2G4F: (cell type enhanced, 23.1 nCPM)
- SHC3: (cell type enhanced, 113.9 nCPM)
- ZNF707: (cell type enhanced, 6.8 nCPM)
- FRMD3: (cell type enhanced, 715.2 nCPM)
- HCN3: (cell type enhanced, 3.0 nCPM)
- ARHGEF3: (cell type enhanced, 606.8 nCPM)
- DPY19L2 (dpy-19 like 2): (cell type enhanced, 234.2 nCPM)
- KCNH7: (cell type enhanced, 184.3 nCPM)
- CYFIP2: (cell type enhanced, 404.4 nCPM)
- MTERF1: (cell type enhanced, 158.0 nCPM)
- ESRRG: (cell type enhanced, 6180.5 nCPM)
- SH3RF1: (cell type enhanced, 607.0 nCPM)
- SCAMP3 (secretory carrier membrane protein 3): (cell type enhanced, 15.7 nCPM)
- PARN: (cell type enhanced, 110.2 nCPM)
- BORCS5: (cell type enhanced, 55.6 nCPM)
- RYBP: (cell type enhanced, 114.8 nCPM)
- TLCD2: (cell type enhanced, 1.7 nCPM)
- ATF6B: (cell type enhanced, 31.1 nCPM)
- CC2D1A: (cell type enhanced, 21.0 nCPM)
- KIAA1614: (cell type enhanced, 30.0 nCPM)
- IBTK (inhibitor of Bruton tyrosine kinase): (cell type enhanced, 117.2 nCPM)
- WDR91: (cell type enhanced, 80.2 nCPM)
- ITPR1 (inositol 1,4,5-trisphosphate receptor type 1): (cell type enhanced, 893.4 nCPM)
- CACNA2D3: (cell type enhanced, 1105.1 nCPM)
- SGPP1: (cell type enhanced, 186.9 nCPM)
- B3GALNT2: (cell type enhanced, 67.9 nCPM)
- GP6: (cell type enhanced, 6.7 nCPM)
- ADAMTS17: (cell type enhanced, 624.0 nCPM)
- RNASEH1: (cell type enhanced, 2.8 nCPM)
- GYS2: (cell type enhanced, 1.2 nCPM)
- ARHGAP17: (cell type enhanced, 62.1 nCPM)
- TCF19: (cell type enhanced, 3.1 nCPM)
- NUDT4B: (cell type enhanced, 1.7 nCPM)
- SALL1 (spalt like transcription factor 1): (cell type enhanced, 24.1 nCPM)
- INO80D: (cell type enhanced, 126.9 nCPM)
- PRKD1: (cell type enhanced, 710.1 nCPM)
- TFCP2L1: (cell type enhanced, 669.9 nCPM)
- RAD17: (cell type enhanced, 44.7 nCPM)
- LRMDA: (cell type enhanced, 2009.3 nCPM)
- SMCR8: (cell type enhanced, 6.7 nCPM)
- DDR1: (cell type enhanced, 24.4 nCPM)
- TMPRSS2: (cell type enhanced, 339.8 nCPM)
- CTDSPL: (cell type enhanced, 545.0 nCPM)
- SLC43A2: (cell type enhanced, 107.8 nCPM)
- CASP8AP2: (cell type enhanced, 48.2 nCPM)
- ADAMTS16: (cell type enhanced, 351.8 nCPM)
- AGAP6: (cell type enhanced, 47.9 nCPM)
- KLHL14 (kelch like family member 14): (cell type enhanced, 33.6 nCPM)
- GPRIN3: (cell type enhanced, 185.5 nCPM)
- PRDM16: (cell type enhanced, 277.9 nCPM)
- ZNF345: (cell type enhanced, 68.2 nCPM)
- RILP: (cell type enhanced, 10.6 nCPM)
- ASXL3: (cell type enhanced, 127.4 nCPM)
- ADAMTS13: (cell type enhanced, 9.3 nCPM)
- ZNF208: (cell type enhanced, 71.2 nCPM)
- LRRC37A2: (cell type enhanced, 37.8 nCPM)
- LAMB1: (cell type enhanced, 335.4 nCPM)
- AGAP9: (cell type enhanced, 46.0 nCPM)
- TMC4: (cell type enhanced, 46.0 nCPM)
- KCNJ1: (group enriched, 235.2 nCPM)
- CLEC4A: (cell type enhanced, 3.0 nCPM)
- FBXO17: (cell type enhanced, 98.3 nCPM)
- SLC25A30 (solute carrier family 25 member 30): (cell type enhanced, 71.3 nCPM)
- KAT6B: (cell type enhanced, 244.1 nCPM)
- NOMO1: (cell type enhanced, 18.6 nCPM)
- LRRC37A: (cell type enhanced, 12.2 nCPM)
- HOXB3: (cell type enhanced, 207.0 nCPM)
- ZNF836: (cell type enhanced, 6.4 nCPM)
- NHS: (cell type enhanced, 943.6 nCPM)
- SEMA6D: (cell type enhanced, 246.2 nCPM)
- WNK1: (cell type enhanced, 1795.8 nCPM)
- NPIPB12: (group enriched, 3.9 nCPM)
- FOXP1: (cell type enhanced, 744.6 nCPM)
- ZNF618: (cell type enhanced, 183.9 nCPM)
- FGF13 (fibroblast growth factor 13): (cell type enhanced, 938.3 nCPM)
- ENSG00000267179: (cell type enhanced, 8.9 nCPM)
- GPRASP1: (cell type enhanced, 13.8 nCPM)
- PIK3C2G: (cell type enhanced, 602.3 nCPM)
- FAN1 (FANCD2 and FANCI associated nuclease 1): (cell type enhanced, 52.3 nCPM)
- PTPN3: (cell type enhanced, 302.9 nCPM)
